# STAT3 (signal transducer and activator of transcription 3)

Organism: Homo sapiens
Source: ChEA3, ReMap ChIP-seq library
Content: genes near the strongest ChIP-seq peaks of the factor, merged over experiments

Putative targets (1454):
NEAT1, SOCS3, MALAT1, RN7SL236P, JUNB, MIR5684, UBC, MIR5188, MIR612, PGS1, RN7SL473P, RN7SL600P, ADAMTSL4-AS1, PRDX2, ZFP36, MIR4530, KLF6, FOS, DUSP1, PLEKHG2, MCL1, LINC02288, TRIM41, MIR4638, MIDN,
MKNK2, BCL3, CIRBP, RNASEH2A, DDIT4-AS1, DDIT4, IRF2BPL, TRIM7, TLCD1, MIR8085, LINC01303, NEK8, ATP5F1D, MIR21, H3C2, TBC1D17, SNORD4B, SNORD42A, H2AC4, MIR4257, UPK2, H4C2, BCL9L, PNKP, AKT1S1,
SNORD4A, RNU6-450P, CIRBP-AS1, KDM6B, MIR4492, RNU6-927P, PER1, CBARP, MNT, SNORD42B, MIR661, RNU7-1, PTPN6, CIC, PTOV1-AS2, BHLHE40-AS1, FIBP, C12orf57, VAMP2, CCDC85B, TMEM107, RPL23A, ADAMTSL4, SNORD118, MVP,
RHOF, H4C1, TRAF4, BHLHE40, LINC01089, PAGR1, SETD1B, DDA1, ABHD8, MIR4749, RAB34, H3C1, S100A10, SCYL1, BORCS6, RN7SL688P, PRRT2, SHC1, CKS1B, SMG9, PTOV1-AS1, CTSW, MIR4258, LINC01220, H2BC3,
MED29, PTOV1, IER2, STX10, PAF1, MIR6883, FAM174C, PHF23, DVL2, LINC01962, H3C3, H2AC7, H2BC7, H3C4, R3HDM4, KISS1R, BTBD2, GABARAP, H1-1, ERF, ARID3A, H4C5, MIR4750, EFEMP2, ZBTB7B,
FLAD1, PYGO2, FOSL1, ANO8, GTPBP3, SNORD96A, AHNAK, ID1, MT1E, MAZ, NANOS3, LENEP, MIR23A, MIR3193, MIR6747, MIR27A, SNORD95, MAP2K3, MIR4645, MT1M, MIR24-2, TMEM88, MIR200CHG, ABCA7, H4C4,
BCL6, EEF1G, MIR200C, BTG2, BTG2-DT, TNS4, MIR141, PIM2, RN7SL636P, HOXA-AS2, SMAD3, CIMAP1B, IL24, PBXIP1, MIR6737, MIR324, SBNO2, BEST2, SLC35A2, MT1A, SERPINB1, STK11, NQO2, LINC01011, CYB5D1,
CDC42BPG, ELP5, TYMP, ARHGAP45, CRTC2, RPS16, CREB3L4, LINC02354, EHD1, MIR4505, CTDNEP1, SUPT5H, GSK3A, USP3, SLC39A1, B4GALT1-AS1, DLG4, PKP1, DBP, B4GALT1, PPP1R14B, LINC01993, ANXA1, CNN2, PMAIP1,
HSPB1, MIR3128, HOXA2, CFL1, RNU6-608P, PLCB3, FKBP2, ABHD17A, PROCA1, SCAMP4, IRF2BP2, MT2A, H2BC8, ADAT3, KLF16, FRMD8, H2AC8, KCNN4, TECR, HEXIM1, TM4SF20, DLGAP1-AS1, LINC02205, FOSL2, AURKB,
MIR142, SCARNA12, SCO2, ARID1A, HOXA-AS3, C1QTNF1-AS1, GPR137, ACADVL, DLGAP1-AS2, ZNRD2, ZNRD2-DT, HOXA4, FAM89B, RACK1, MIR4736, C1QTNF1, KLHDC7B, NR1D1, TSPOAP1, LAMB3, POLR2E, RNU6-2, ZNF865, H1-2, TMEM259,
MRPL34, RNU6-487P, MIR639, PRR19, LINC01348, DNAJB1, VEGFB, MIR192, RNU6-384P, FTL, EHBP1L1, RPL18, IER5, SPHK2, MIR194-2, TUBB4B, TUT1, FIZ1, HDAC7, RNU4ATAC15P, SLC34A3, RNU6-9, MUS81, HEXIM2, DNAJC4,
TM4SF1-AS1, TM4SF1, ZNF524, RNF224, TRIP10, MED16, MIR7848, PAFAH1B3, GPR108, LTBP3, DENND3, S100A12, RNU2-61P, ZNF784, PTTG1IP, PNRC1, CCDC9, CYSRT1, LDLR, CBLC, PXN, MIR6791, TFAP2A, IZUMO4, BAD,
PLEC, PMVK, CIMIP2A, PHB2, GPX4, MOB3A, EMG1, ESRRA, ZNF580, TSPOAP1-AS1, KCNK4, STPG3, ZNF581, TRPT1, CATSPERZ, SACK1E, STPG3-AS1, ATN1, H3C6, JTB, NUDT22, MIR194-2HG, H2BC6, LINC01554, NELFB,
MT1B, RNF208, PIM3, FAM174B, G0S2, TRMT112, PRDX5, EFNA2, LINC01353, BBC3, MIR181C, SLC25A45, MIR6821, TFAP2A-AS1, CCDC106, MIR181D, GASAL1, ZC3H12A, LITATS1, VPS28, LAPTM5, MIR6732, MARCHF9, CDK4, NFKBIA,
CA11, ITGA3, TMSB4X, FTH1, LINC00322, ETS2, SNORA48, TIMM17B, DENND4B, H2BC5, IL40, HES7, LRRC25, EIF4A1, MUC1, SNORD10, CD68, SLC39A4, REXO1, SNORA67, PQBP1, MIR92B, ZNHIT2, HOXA1, ANXA2,
CLDN7, PDXK, MIR4513, BAX, CXXC5-AS1, PRMT1, CTSB, EXOSC4, STAT3, HSP90AB1, MIR6847, HM13-AS1, GPAA1, EFNA1, IRF3, MPDU1, ZMYND8, HOTAIRM1, ISG20, LINC02874, LINC00592, BCL2L12, LINC00184, CPSF1, RPS6KB2-AS1,
RPS6KB2, CXXC5, MIR4669, PTPRCAP, CANT1, ITPRIP, ZFP36L2, H1-4, TRIM47, RNU5D-1, CCNL1, GPS2, MRPL49, TM7SF2, FAU, LINC00324, GET3, RNU5F-1, LINC01679, CYP27B1, GPRC5A, LINC01126, MIR3190, MIR6893, POLD4,
H4C13, H3C11, GADD45B, EIF5A, H2AC17, H3C12, MAP3K8, H2BC17, STOML1, S100A8, PML, MTA2, MIR6800, ODC1, NIBAN2, WDR24, RNF145, SNORA80B, C3, SH2D3A, FBXL16, SLC50A1, MEF2D, EEF1AKMT3, PKM,
TONSL-AS1, CXCR5, TRIR, LAMA5, AP1S1, JMJD8, PLCD3, MT1F, MIR3189, H1-5, C19orf25, KRT80, CSK, ELL, LINC01730, EML2-AS1, MIR4653, SH3TC1, CSNK1E, METRN, CSTB, RN7SL466P, MIR4738, PPP1CA, IL20,
HINT3, SEPTIN9, UNK, MIR330, ZC3H10, ESYT1, CCDC88B, CYC1, CORO1B, HOXA5, SERPINB6, METTL1, RN7SL353P, SAT1, IRF1, ACBD4, NFIL3, LINC00880, DYNLT4, RNU6-993P, BTBD19, ALOXE3, RPL41, S100A11, CD7,
EML2, H2AC16, SOX12, HES1, FKBP5, ENO1, ENO1-AS1, MIR7155, H2AC6, SEMA4A, H2BC4, NRSN2, ANTKMT, NACC1, SYS1, VGF, H3-3B, NRSN2-AS1, C11orf68, SENP3-EIF4A1, IL4R, RN7SL346P, MAF1, DRAP1, PPP1R15B,
SYS1-DBNDD2, HSD11B1, SPACA4, RN7SKP239, STUB1, MIR5088, SELPLG, U2AF2, IFI30, MIR205HG, PIDD1, TRMT1, RPLP2, SOX15, YBX2, SH2D3C, ABLIM1, LINC01354, MIR6750, JUND, SENP3, MIR3188, RNU6-304P, CITED4, PICALM,
SLC38A2, MIR6751, RNU7-26P, KRTCAP2, APC2, MET, S100A2, TRIM46, CHMP2A, PLK3, S100A9, SNORA52, RABGGTA, DPM3, RAB13, SLC2A4, ICAM1, TXNIP, TOR4A, RNU6-406P, TNFRSF6B, SDC4, TRIB3, TMC6, CARNS1,
UBE2M, USHBP1, MZF1-AS1, WDR74, RNU2-2, HAGHL, CCDC78, SNHG15, FBXL15, SNORA9, HJV, RN7SL499P, CSF3, AP3D1, DOT1L, MIR6886, KLHDC4, ITGB4, IER3, MIR2117, PPP1R13L, POLR1G, MIR4647, MIR2117HG, SECTM1,
PSENEN, U2AF1L4, HCG20, SUPT4H1, MDM4, MIR6849, MIR4674, NALT1, REEP6, PCSK4, NOTCH1, UCKL1, PNPLA2, MIR1234, PFN1, IGFLR1, LINC00887, ENO3, SSBP4, TRIB1, UCKL1-AS1, LINC01970, MIR6807, H1-3, CFLAR,
MPV17L2, IFNGR2, TNPO2, PSD, CD44, VAV1, LINC01698, CCDC124, GALK1, AEN, TONSL, PTP4A2, NUAK2, ANKLE1, VASP, DUSP7, TRAF1, SYNGR2, PTPN1, DUSP12, NEURL4, RNU4-2, CIAO3, LAMA5-AS1, TMC8,
TRIM28, MIR5689HG, ITPKB-AS1, CDKN1A, MYO1G, TNFRSF1A, KYNU, CAPNS1, MIR3175, LIN37, FCMR, MIR6884, WDR97, RHBDL1, MIDEAS, KIF2C, RN7SL525P, EPHA2, IER3-AS1, IL6R-AS1, RN7SL391P, CDK9, RNU4-1, PLD1, MIR3960,
FLOT1, ROM1, CRACR2B, SHARPIN, LINC00518, PANDAR, FOXK2, AGAP2, MIR4260, EML3, SYVN1, SP1, TNFSF13, ERCC1, EPAS1, SLC43A3, MBNL1-AS1, SNORD124, ACTG1, LINC01836, SERPINB9P1, CLCF1, CD55, CDC42EP4, CBX8,
RECQL5, MIR205, IL6R, MIR3619, PHLDA3, SAP30BP, PPP6R1, PTMA, ANKRD13D, WBP2, EIF2B4, SNX17, CD151, RN7SL836P, LINC01932, CABP4, MTX1, PPP1R9B, NDOR1, TMEM203, SNHG9, ZNF526, SNORA78, SLC25A25-AS1, RPS2,
SEMA4B, ZNF837, TGM1, DEDD2, TMEM145, BTG1, GPR152, CSNK1G2, S100A4, RNF213, RNF151, LINC01619, GDF15, MRPL4, THBS3, MIR29B1, KCNK7, S100A3, JADE2, ZNF395, MXI1, SLCO4A1, STAT1, BMF-AS1, C11orf91,
CDCP1, SDC1, TNIP1, CASC19, ITPKB-IT1, PPM1N, TINF2, BMF, TBL3, NOP53, LINC01714, TMEM129, TACC3, STOM, SLC35B2, KRT7, SLC25A22, RNU7-45P, EIF1, SNORD41, ZGPAT, SNORA64, ZNF512B, RTN2, TPRN,
TLR9, MT1G, MZF1, MIR4323, NOL3, UBTF, MIR6752, AIP, RN7SL336P, FOSB, H4C9, PANO1, ZFP36L1, ARFRP1, SNORA10, NABP1, SEMA4C, MRPL24, RPS5, INE1, ZBTB45, GYS1, MIR4754, SLC25A11, CHD2,
RNU6-971P, STX5, TUBA4A, CALR, KIF22, ARHGEF1, RUVBL2, MATCAP1, MIR29A, GTF3C2, RN7SL684P, FGF11, CDHR2, FARSA, NARF-IT1, POLR2I, TMEM134, PRCC, OPLAH, NFKB2, RNF167, WNT10A, IQCN, TBC1D10C, POLD1,
RN7SL672P, POLR2L, BDKRB1, LINC01775, MT1H, TSPAN4, MIR3945, RPS15, ADAMTS4, RHOT2, KCNN1, DNAJB2, ARMC12, CTDSP1, RNU1-7P, IKBKB, FSCN2, MAP7D1, GUK1, NDUFS2, RNU2-52P, VPS37B, PTGES2, NAPSA, FARSA-AS1,
ERGIC1, PTGES2-DT, TRAPPC3, MIR939, TGFBI, MIR6749, B4GALT5, CCDC57, MIR6782, MIR6803, TMEM102, PITPNM1, CHRNB1, AP5S1, MIR6515, INAFM1, RNF44, MIR5695, MIR1244-1, SYCE2, FXYD3, CDC25B, H2AC11, CENPB, FPGS,
RPS27, C1orf116, MIR3945HG, PFKFB2, FBXW9, CD79A, LINC01686, NEDD8, H2BC11, GMPR2, S100A5, NEDD8-MDP1, DHRS1, TBCB, NOP9, TRIM65, CDK16, FBXO31, PLEKHG6, TIMP1, MIR6088, TOP1, NDUFB10, RHOH, HPN-AS1,
LINC01907, RIPK4, DCUN1D3, HSF4, RNU6-481P, ERI2, RNU6-1238P, C2CD4A, SLBP, SNORD22, MIR6887, TUBA4B, PIH1D1, DPP9, MYC, TSPAN31, RTEL1-TNFRSF6B, ADM5, FLT3LG, RN7SL174P, CASP8, H2BC12, MIR1181, ALDH16A1, LINC01271,
CITED2, CATSPERG, MYOF, IMP3, GRK2, IPO4, H2AC12, DCST2, DCST1, CYTH2, LYRM1, RAD23A, SNORD30, SNX33, MTHFD2L, SLC16A3, TM9SF1, NCAPH2, MIR5689, GRB7, DHDH, ITGB2-AS1, BEST1, CD70, RGS16,
PTGES, UBA1, MIR3143, CCM2, LINC01010, FHOD1, FAM187A, HOXA6, MIR647, ORAI2, FCRLB, EFTUD2, ZNF579, NARF-AS1, ANKRD39, CXCL2, SPSB1, S100A6, RTEL1, RAI1-AS1, PIEZO1, EXOC3L1, PA2G4, ANKRD23, GRINA,
TSFM, RNA5SP473, MIR6802, STMN3, B3GAT3, RAB3A, LTB4R2, SNORD28, RPL3L, CDK2AP2, PRCD, FCHO1, ZNF497, GADD45A, SLC39A14, ARHGDIA, CASC11, PPP1R35, ZNF513, SNORD27, LMF2, DAPK3, HSPB6, ADAM8, SLC2A1-DT,
GJC2, NATD1, PROSER3, DMWD, SLC2A1, KRT5, PDE6A, SNORD26, LINC02289, RRP1, CD82, CHMP4A, APOLD1, ZBED11, FBXL5, DNAAF19, PCBP1, ACAP1, PDE4A, SNORD25, LMAN1L, GIPC1, AMPD3, DKKL1, STK17A,
MIR4420, SNHG1, RN7SL619P, ARID5A, MDP1, NOXO1, GFER, CATSPERH, ITGB2, ADM, SLC3A2, TSSK4, P4HB, FERMT3, NTRAS, MED25, VPS51, SFR1, ARPC5L, CYREN, MIR4785, PIP5KL1, SPAG7, SPIB, RPL35,
TRERNA1, RNA5SP146, ASXL1, ENO2, DPM2, E2F4, CARS2, MAP3K11, RN7SL215P, FUZ, SNORD37, TEAD2, ING1, SPEF1, RN7SL541P, RPL18A, MIR1914, PCNX3, WFIKKN1, COPZ2, MIR152, RALGDS, EEF2, NECTIN4, PRR34,
PLGRKT, PIK3R2, CEND1, MGAT4B, CIDEB, LTB4R, CDKN1B, IRF9, SSH3, SPEM2, MIRLET7BHG, SACK1A, JUP, H4C6, TOB2, MIR26B, MYO1C, PRR34-AS1, RAD9A, SNORA68, FAM43A, LYL1, SQSTM1, MPZL2, TRADD,
CCR7, ARMC5, NFE2L1, RAB31, PTPRH, MIR6804, ATXN1, PLEKHH3, KCNK6, TMEM86B, MIR6090, ACSL1, LTBR, GRHL3, SYT5, LTBP4, NARF, MIR4309, MIR7846, MRPL36, SERPINE1, NDUFS6, RPL13A, SLC9A5, REC8,
FBXL8, TNFRSF1B, JAK3, PLP2, IFITM3, LINC01819, MCFD2, TOR2A, SIRT4, RNA5SP383, FKBP8, LINGO3, ICAM4, TMBIM1, ARAF, VPS18, ICAM5, TRABD2A, INO80B, GFAP, INO80B-WBP1, ACOT9, CPT1C, RAB7B, SYCE3,
PCBP1-AS1, HCFC1R1, TRIB2, JUN, MAFK, THOC6, MYH9, IFNGR1, SIPA1, KLHDC9, PTBP1, HOXA3, MIR6864, ATP2B4, CDC37, CYBC1, IRF6, LMNB2, MIR4690, WBP1, UBALD2, ISG20L2, JUN-DT, OVOL3, MIR6787,
LSG1, ST6GALNAC4, PPP1R15A, PIK3C2B, SYNGR3, TRAPPC9, TWF2, RNU1-133P, LPCAT1, METTL25B, ZNF213-AS1, BCKDK, MIR6865, RNF225, KLF9, PTP4A1, LINC00921, TMSB10, ZNF263, PRR12, MAP1LC3B, HM13, ELK3, DUSP6, SPEN,
RNU5E-6P, YIF1B, CFAP45, PXN-AS1, LRRN4CL, RAB29, RPS6KA4, TAGLN2, MIR4259, MIR6513, RPLP0, SGCA, LINC01627, NOSIP, CUEDC2, KAT8, ZNF213, ALCAM, ATXN7L3, CD37, UBB, IRF2BP1, PRR7, HMGN4, UNC45A,
PEAK3, GLB1L, RN7SKP193, STK16, LINC02004, PRR7-AS1, GRIN3B, CAVIN1, BCL2A1, ITGA6, MEFV, SNORD32A, RHOBTB2, SAMD10, COX6B2, MAT2A, COQ8B, NR4A2, LINC00189, ITPKC, SREBF1, CD274, PRICKLE2-AS3, MAGIX, MIR4769,
CD248, P3H4, MROH6, H2AX, BACH1, FKBP10, UTP25, TNFAIP3, CD14, MIR7850, MIR6797, MRPL54, LINC01004, SPEM1, BIRC3, SNORD33, MIR3936HG, DHPS, CFAP58-DT, B4GALNT4, BICDL2, ZNF608, ZCWPW1, SLC22A5, CNTNAP1,
H4C12, APBA3, RNU6-242P, SERTAD1, PSME2, H2BC15, ELMO3, B4GALT3, MARVELD1, CSRNP1, JSRP1, SNORD34, LINC01971, ACTRT3, LNPEP, OAZ1, ACTR3, H2AC15, TERC, MEPCE, MSLN, SNORD23, RHOV, ST6GALNAC6, CFAP58,
CARINH, BEST4, SCAF1, SNORD35A, SCNN1A, PHF19, WDR90, SPINK4, TICAM1, NRARP, SAPCD2, RN7SL121P, RNU6-710P, TCF3, CDT1, MSL1, METTL26, NAT16, RNU6-1013P, RNU6-952P, ISYNA1, RNF31, ID3, RNA5SP341, CLDN6,
SDCBP2-AS1, CLIP1, MIR328, LINC01977, MCRIP2, GGA1, MOCOS, CDC42EP1, PLEKHA4, STN1, MIR3936, XDH, GLRX, KMT2E, SERPINA1, UBXN1, EXD3, MOGS, FAAP20, MIR1293, NOXA1, LIF-AS1, DTX1, ATP13A1, VKORC1,
LINC01547, PTK6, SLC26A9, LGALS3, HSPBP1, MRPL55, MINCR, RIN1, H4C8, KMT2E-AS1, SLX9, H4C16, TMEM132A, MAST1, RIPOR1, NKILA, RAP2B, ENTPD2, GARIN5B, PNPLA6, TMEM208, ACTB, FBXL9P, CTSZ, SMAD7,
PRPF6, PLOD2, MIR4489, CBFA2T3, MRPL38, RN7SKP259, CCR10, ALAS1, GP1BA, NDRG1, SACK1C, NUDT8, HOXC4, LINC01460, RAB40C, TEKTIP1, C1orf35, MYNN, EHD2, LINC01270, MIR4740, LRP10, ZNF576, SRRM5, HDDC3,
TBX10, SMCR5, MIR6728, IRGQ, H4C11, NAPRT, HMBS, SRMS, ZNF628, LRP11, RN7SL303P, RPS21, PMEPA1, CD9, PER2, DMPK, ARHGAP4, DPH1, RN7SL363P, FNDC11, CNOT12, SBF2, SFN, NFKBIE, PRDM1,
NAA10, RHBDF2, TULP2, NUCB1, FOXO3, STK40, SDCBP2, LINC02265, MIR7703, RRAS, GNG3, BAHCC1, TMCO6, KRT6A, TMEM151A, YIF1A, BRICD5, H1-6, BABAM1, TNFRSF12A, MIEN1, ITGA7, BLOC1S1, GSDMD, DNMT1,
MT-TG, MT-ND3, S1PR2, MT-TR
